NDUFAB1
Homo sapiens, Enrichr library BioPlex 2017

Set type: proteins that physically interact with the named protein or belong to its complex
Resource: http://bioplex.hms.harvard.edu/

Genes (13):
- ATPAF2 (ATP synthase mitochondrial F1 complex assembly factor 2)
- ETFB (electron transfer flavoprotein subunit beta)
- ETFRF1 (electron transfer flavoprotein regulatory factor 1)
- GLDC (glycine decarboxylase)
- LYRM2 (LYR motif containing 2)
- LYRM4 (LYR motif containing 4)
- LYRM7 (LYR motif containing 7)
- MRPL46 (mitochondrial ribosomal protein L46)
- NDUFS6 (NADH:ubiquinone oxidoreductase subunit S6)
- NFS1 (NFS1 cysteine desulfurase)
- OXSM (3-oxoacyl-ACP synthase, mitochondrial)
- SDHAF3 (succinate dehydrogenase complex assembly factor 3)
- SDHB (succinate dehydrogenase complex iron sulfur subunit B)
